GO term: meiotic DNA repair synthesis
Species: Bos taurus
Database: Gene Ontology annotations
Description: During meiosis, the synthesis of DNA proceeding from the broken 3' single-strand DNA end that uses the homologous intact duplex as the template.
Identifier: GO:0000711
Parent terms: is a DNA synthesis involved in DNA repair; is a meiosis I cell cycle process
Aspect: biological process
Evidence codes: IEA electronic annotation

Genes annotated directly (1):
- SPATA22 (spermatogenesis associated 22): involved in, IEA
